Organism: Mus musculus
Source: Gene Ontology annotations
Aspect: biological process
Evidence codes: IBA biological aspect of ancestor; IEA electronic annotation; IMP mutant phenotype; ISO sequence orthology; ISS sequence or structural similarity

Genes annotated directly (9):
- Adamts15 (ADAM metallopeptidase with thrombospondin type 1 motif 15): involved in, IMP PMID:23233679
- Adamts5 (ADAM metallopeptidase with thrombospondin type 1 motif 5): involved in, IMP PMID:23233679
- Klk4 (kallikrein related-peptidase 4 (prostase, enamel matrix, prostate)): acts upstream of or within, IMP (occurs in enamel organ) PMID:22243248 | involved in, IBA
- Lamc1 (laminin, gamma 1): involved in, ISS; ISO
- Mmp13 (matrix metallopeptidase 13): involved in, IMP PMID:17987127; IEA; ISO
- Mmp20 (matrix metallopeptidase 20 (enamelysin)): acts upstream of or within, IMP (occurs in enamel organ) PMID:22243248
- Noxo1 (NADPH oxidase organizer 1): involved in, ISS; IEA; ISO
- Pbxip1 (pre B cell leukemia transcription factor interacting protein 1): acts upstream of or within, IMP (occurs in articular cartilage; has input Col10a1) PMID:30659184; IMP (occurs in articular cartilage; has input Col2a1) PMID:30659184; IMP (occurs in articular cartilage; has input Acan) PMID:30659184
- Wdr72 (WD repeat domain 72): acts upstream of or within, IMP PMID:26247047

Genes annotated directly: involved in, ISO (4):
- Plg (plasminogen)
- Eng (endoglin)
- Lcp1 (lymphocyte cytosolic protein 1)
- Cma1 (chymase 1, mast cell)

Genes annotated directly: involved in, IEA; ISO (6):
- Mmp2 (matrix metallopeptidase 2)
- Sh3pxd2b (SH3 and PX domains 2B)
- Flot1 (flotillin 1)
- Kif9 (kinesin family member 9)
- Mmp9 (matrix metallopeptidase 9)
- Exoc8 (exocyst complex component 8)

Further genes annotated to more specific terms (3):
Ctss, Ctsg, Hpn

GO term: extracellular matrix disassembly
A process that results in the breakdown of the extracellular matrix.
Identifier: GO:0022617
Parent terms: is a cellular component disassembly; is a extracellular matrix organization
Child terms with annotated genes: basement membrane disassembly (3); biofilm matrix disassembly (1)
